Organism: Mus musculus
Source: Enrichr library ESCAPE
Set type: gene sets from embryonic stem cell studies: binding targets, perturbation responses, interactions and screen hits
Resource: http://www.maayanlab.net/ESCAPE/

Genes (1987):
Tmtc3 Hes3 Elf3 Dcp1a Gtf2a1 Get4 Brme1 Mib2 Ly6g6e Otud4 Recql4 Rab15 Cfl1 MGC67181 Rrm2 Mmd2 Clk4 Hecw2 Galnt14 Nkx3-1 Dab1 Kif26b Ly75 B4galt7 Snx21
Klf13 Eri2 Apoo Tspan13 Ahnak D430041B17RIK Orc5 BC024561 Sbk1 Cmtm7 Med19 Tmem47 Arhgef9 Dcun1d3 Pax9 Rps19 Ran Itgav Cars1 Kdm5c Etfdh Tspan33 Prpf3 Csnk1a1 Baz2a
Hectd3 Pam16 Rcn1 Pcdhga6 Btaf1 Arid1a Zrsr2 Map3k10 H1f10 Elovl7 Zfp536 Slc25a5 Ddah1 Creb3 Idnk BC031781 Kank1 Zbtb40 Bola3 Rnf10 Rrn3 Eml4 Trmt10b Ddb2 Liph
Ntmt1 Tbc1d23 Ptma Capn1 5330431N19RIK 4833420G17Rik Tex10 Lmbr1l Peli1 Rbpms2 Rph3a Scarb1 Dnajb8 Rps15a Ptp4a1 Smc6 Trim32 Fbxl15 Rfng Icmt Clmb Rdm1 Mtch2 Palm3 Kctd12
Shkbp1 Osbpl1a Specc1 Zfp469 Naa50 Alox12 B3galt5 Nubp1 Pon3 Spg7 Trappc8 Eny2 Tbc1d9b Abhd4 Plekhf2 Rnf144a Eloc Sncb Serpine1 Zmym2 Pmpca Ube2v1 Ackr3 Enoph1 Stim1
BC011487 Mmgt1 Afg3l2 Chp2 Med12 Cul4a Cox5b Kdm6b Prrg2 Eif2a Cpeb1 Ankle2 Mpc1 Rnaseh2b Mtif2 Tmem138 Oaf Rtl6 Slc5a5 B4galt4 Sema5a Socs3 Has3 Ccdc15 D16Ertd472e
Lrrn4 Hpdl Ryr2 Rmnd5b Cfap61 Sema5b Zfp708 Bag3 Ldlr Rnf224 Cln8 Shcbp1l Eogt Yeats4 Stard6 Maf1 Nkd2 Khdrbs3 Lpcat3 1700102P08Rik Id3 Siah1b Cyp26a1 Nmral1 Cactin
Ppp1r9b Flvcr1 Rap1gds1 Gadd45g Ywhae Nsdhl Arfgap2 Acad8 Arv1 Tecpr1 Map3k12 Cyp2d22 Sipa1l2 Armh1 Tpt1 Mat2b Nsd2 Fcho2 Timm10b Sfr1 Stil Fgf17 Tmem41b Zfp810 Rab25
Cdhr1 Idh3a Il17rd AA536743 Spag6 Arhgef12 Sh3pxd2a Tecr Tfe3 Slirp Tardbp Morc3 Fam221b Zfp213 Scamp1 Pdhx Spata3 Cldn5 Dpf1 Cstf3 Aig1 Sdc4 LOC666704 Fam229b Mcoln1
Phospho2 Gjb3 Klhl4 Ubr1 Dnai1 Clic3 Arhgap9 Gstm2 Ppwd1 Herpud2 Acot7 Fbxl13 Gpatch11 Slc26a11 Abcg4 Slx4ip Ccnl2 Txndc11 Pwwp2b Btf3 H6pd Ttc34 Zfp395 Zfp715 Rapgef3
Lgr6 Celsr1 Pcif1 Tef Prkg2 Celsr3 Ica1l Ghdc Itpka Dnajc22 Gm973 Camk2g Hmga1 Rpl15 Rybp Ica1 Phkb Diaph3 Olig2 Zbtb7c Cldnd1 Ntn3 Renbp Pigl Bop1
Zfp954 BC043098 Cdrt4 Ost4 Sec11a Grn Nktr AA536717 Plxna1 Gja1 Ric3 Wee1 Dnajb11 Tmed9 BB146404 Adamts19 Bmp2k Cobll1 Slc4a7 Rack1 Ttc5 Stard4 Utp14b Smtnl2 Dstn
Eci1 Man1b1 Ftsj3 Pip4p2 Mid1 Ccnd3 Elmod2 Ring1 Trip13 Ccne2 Pdxk Dnai7 Gnb2 Fcgr2b H2bc13 Kank2 Ccdc68 Ext1 Usf3 Dgat2 Mtmr12 Amer3 Parn Usp38 Cep128
Large1 Kif21a Cyp1b1 Shc4 Ppp2r5c Fbxw17 Mgst3 Lrrc45 Kirrel2 Phf6 Ubash3b Gdpd5 Mark4 Nme3 Hif3a Caprin2 Hspa5 AI481105 Cnnm2 Mafk Fa2h Arid4a Mark3 Gba1 Hilpda
Eif2d Foxp4 Ufl1 Pip4k2c Syn3 Syt7 Ss18 Dab2 Sema6c Rassf7 Tmem87a Slc35c1 Klhl34 Cdc42se2 Rhpn2 BC025920 Hspbap1 Pccb Guca2a Lemd3 Kmt2b Nrtn Cd80 Wbp1l 1110020G09RIK
Rnf121 Eef2 Krabd3 Rab44 B4galnt4 Zfp661 Ferry3 Htr2c Pla2g2c Txndc16 Ttc12 Mplkip Secisbp2l Sap30l Smpd1 Csrp2 Lsm11 Mavs Fut4 Stk35 BC036313 Ttyh3 Tcte2 Chtf8 Slc4a4
Cpap Prepl Cryaa Zpbp2 Samd4b Wrnip1 Ppard Ddx42 Pym1 3110070M22Rik Psmd12 Ptms Prss27 Samd10 Fut8 Arl6 Arl4d Tmem269 Nufip1 Mnt Mxd3 Lrp12 Zfp54 Sall3 Sema4b Grb14
Tada3 Asap3 Tbx20 Clybl Cyth1 Dmac1 Cass4 Nf2 Cops7a Mrpl17 Brwd1 Lonrf1 Psmb6 Thumpd1 Dnah14 Ap1s1 Nkain4 Bcl6b Abcc4 Hmgb2 Pou4f3 Gadd45a Rbm26 Mt2 Syt2
Mov10 Ptpn4 Sbno2 Ank Zfp40 Il17rc Snn Ppp2cb Znrf1 Draxin Rab40b Gfpt1 Tcea1 Gabarapl1 Hdgf Insm2 Maneal Cerkl St14 Trim13 Dact3 Socs2 Plekhg3 Slc25a24 Zfp93
Serpinb1a Cst3 Pkd2 Snx1 Ppp6r1 Fam53a Hibch Tsnaxip1 Acp2 Cds1 Qrich1 Adam17 Slc25a39 Plekhm3 Ntf3 Spred2 Atp6v0d1 Fkbp1b Rnf11 Loxl2 Pdik1l Cbr3 Gas2l1 C130050O18Rik Galnt18
Dusp18 Pdzk1ip1 Tmbim1 Atp5f1c Abhd10 Cyp39a1 Cyb5b Rtn1 E2f7 Nxph1 Nup210 Paxip1 Zc3hav1l Aqp3 Crot Itgb5 Snx15 Ctnnal1 Mapk6 6030458C11Rik Kit Rhobtb3 Pes1 Haus8 Arf6
Fbxo27 Spata2l Gpc6 Gpx1 Dnaja1 Zfp763 Psme2 Trim59 Rasa2 Fbxl5 Dixdc1 Exog Cyba Avpr1a Samd14 Rin1 Kcnb1 Gm5447 Mfsd1 Ppm1k Nubp2 Ifitm3 Krt23 Sos1 Ctbp1
Peg3 Polr1h Ubqln4 Mbd4 AI846148 Hif1a 40432 40238 Pphln1 Cuta Rb1cc1 Fzd6 Slc38a9 Irx1 Mapk9 Cstf2 Ctdspl2 Wdr53 Dnm1l Ubl5 Zfyve19 Adamtsl4 Rpl7a Rrm2b Smpdl3b
Fcf1 Hadha Trappc10 Aars1 Adgrb2 Rap2a Atp1b1 Prrt3 Nsrp1 Ppp6r3 Cdk19 Kif1b Ckmt1 Cfap298 Zfp37 Mrps35 Atp5mj Dvl3 Rhbdf1 Bag6 Ect2 Myo1e Myo1c Mms19 Tmem154 Praf2
Armcx1 BC006779 Casz1 Slc1a5 Lrfn2 Stra8 Ccnd1 Cep41 Apex1 Ccser2 Gulp1 Katnb1 Bclaf3 Galnt13 Bcar1 E230025N22Rik Bcat1 Mcam Pm20d1 Zfp110 Prrc1 Amotl2 Slc39a4 Ostf1 Crabp1
Hint3 Dnaaf5 Spry2 Napsa Rab11fip4 St6gal2 Cinp Tagln3 Naaa Pard6b Pdcl3 Hexb Chpt1 Pmaip1 Doc2b Esyt2 Pdk1 Pheta1 Guk1 Tmc6 Mcm3ap Lars2 Sgcb Entpd5 Fam117b
Mip Smg5 Ppp2r2a Rab17 Ltap1 Narf Strada Med27 Spn Fut9 Skil Sgcd Ap1g1 Fxyd4 Prkab1 Hspb1 Sorbs1 Setdb2 Dguok Vars2 Rbmx Dab2ip Esyt3 Rrm1 Hip1
Atp6v0d2 Slc35h1 Spag8 Spint1 Arrdc5 Nxnl1 Irf9 Ubtf Ube2d3 Vsx1 Tead3 Slc66a1 Cxadr Ccar1 Ptger3 Slc25a33 Lnpep Uqcr11 Tmem125 Kat8 Mad2l1 Xpo6 Ldhal6b Cntnap5c Ypel3
Pomk Hivep1 Mgat2 Itga11 Nod2 Rbbp7 Rasgef1b Calcoco1 Vapa Map3k9 1700037C18Rik Sh3bgrl3 Mnd1 Mapre3 Hes6 Ramp3 Rnf5 Plekha2 Slc43a2 Armc10 Vdr Ahdc1 Tollip Tmem243 Paqr6
Hmgn5 Tfcp2l1 Impdh2 Igfbp2 B4galt1 Smpd4 Chrnd Fam162a Disp3 Chic2 Uaca Gpatch1 Zfp28 Usp43 Slc25a28 Krcc1 Phf1 Pcolce Inhca Pycr2 Tigd3 Plekhg5 Cops4 Pbx4 Oasl1
Tob2 Top1 Dap3 Mkks Rnasek Itga5 Dusp10 Tox3 Lrrc42 Ube3b Cobl Topors Nectin2 Ift27 Hsh2d Calm1 Atg16l1 Ube2l3 E2f6 Eif4e1b 1700013G24Rik Edf1 Mkrn1 Stat2 Kmt5c
Zfp608 Dnpep Kif18b Hspd1 Sccpdh Pde8a Ywhag Dcaf12 S1pr2 Snrpb Pdcd2 Map2k2 Nutf2 Add1 Efhd2 Srcin1 Vars1 Gabrp Gal3st4 Nudcd1 Fndc3a Fkrp BC024479 Slc35f3 Dut
Zcchc9 Shroom2 Cited2 Cfap299 Tssc4 Cd164 Nedd4l Cenpu Tnip1 Dna2 Shisa2 Hdac3 AI427122 Dag1 BC072620 Pcf11 AF397014 Wfdc2 Ebag9 Dusp6 Myo5a Pdgfc Cdca7 Fkbp4 Wdr75
Tada2a Gnb1l Hand1 L3hypdh Ccdc71 Ranbp3l Stip1 Rbpms Ubc Niban1 Slc25a30 Htra4 Bmper Pdia4 Tbc1d7 Emid1 Rhbdd3 Sesn2 Ralbp1 Prmt2 Tsn Ss18l1 Derl2 Ttc21b Tmem43
Snx31 Idua Cnot10 Ep400 Fam168a Prkg1 Pxk Depdc7 Urah AI553587 Il34 Actg1 Ybx2 Rnps1 Cdk12 Eef2kmt Pou4f1 Adhfe1 Prr14 Gpn2 Atxn2l Mapk4 Stxbp4 Ppfia3 Spin1
Fbxl4 Jpt2 Map7 Rab5a Sil1 Psd Fbln1 Chpf Neurl1b Adprhl1 Spag7 Rab3a Shc1 Pigx Slc25a4 Spin4 Atp5pf Cd244a Sesn1 Nudt16 AI429214 Nek8 Ndufs7 Fanca Gnai2
Slc25a36 Entrep3 Cc2d1a Lrrc8d Wwtr1 Rps27 Casp8ap2 Hspa14 Nsun7 Adamts17 Pitx2 Stk10 Oxr1 Hspa8 Tmem171 Trip12 Lrrn4cl Tbrg1 Dock1 Gabpb1 Fbxo36 Zfp655 Plcxd1 Atp1a1 Hspe1
Hivep2 Ywhaq Adm Isoc1 Mesd Ciao2a Slc35a2 Oma1 Arhgap29 Dipk1b Acot8 Dnajc10 Cers5 Polr3d Ap2a2 Mfsd11 Ca14 Atp10d Slc49a4 Zfpl1 Kifc2 Anapc11 Cox14 Fam13b Ccna1
Arhgap12 Nuf2 Xpo1 Cog4 B430319F04Rik Lrrc8a Usp3 Cdk2ap2 Bin3 Ppm1h Hars1 Slc27a1 Psme4 Tceanc Brpf1 Myo9b Polr1b Sirt3 Zcchc3 Dnajc1 Coro2b Pals2 Bmpr2 Arfgap3 Gsc
Rev1 Tdp1 Golm2 Htr1b AY074887 Tmem176b Ppp1r7 Ca3 Sgo2a Atf1 Fabp3 Myh9 H3c4 Leng8 Ugcg Dynlt4 Fat1 RAB1 Cabin1 Hoxd1 Rnf225 Clcn2 Or8u8 Elmo3 Tma7
Kcnab2 Plin2 Cnga4 Trappc2b Cand2 Bola1 Eps15 Rplp2 Dock8 Hook2 Slc25a10 Poli Lrrfip1 Gpt2 Col2a1 Zfp408 Jak3 Ppa1 Cnih4 Vgf Gzf1 Tspan14 Rbm6 Nfkbiz Abl1
Ppp1r13b Mybbp1a Ankrd13a Sox12 Harbi1 Zbtb37 Zfand4 C1ql3 Bin1 Rbm14 Popdc1 Gpr137 Nipsnap2 Ankrd33b Slc25a27 Fam89b Cd151 Ankrd27 Stx8 Slc12a4 Yipf6 Daam1 Fcgrt Gtpbp8 Sipa1
Nosip Zw10 Cdkn2aip Polr1c Cfap119 Adgrv1 Bcr Cmc1 Nup50 Vsx2 Kpnb1 Cetn2 Atp6v1a Crkl Tubg1 Cacna1g Dtx2 Camk1 Snx11 Cchcr1 Tnrc6a Cish Zfp365 Myb Cops8
Ccng1 Ttc39c Kctd4 AB112350 Kin Socs5 Aak1 Prag1 BC003331 Sgta Lsm2 Nup214 Dynlt2b LOC622665 Egr4 Sh3bp5l Actn4 Cadps Hoxd9 Bicd1 Acp5 Hck Gnpda1 H2bc7 Hacd4
Tomm7 Mdm2 N4bp3 Dbr1 Cep55 Xpnpep3 Rnf167 Rptor Mrm2 Fam219b Vps51 3110009E18Rik Mcf2 Rnf181 Cdkn1a Onecut3 Igsf5 Btg3 Cdkn1b Bri3bp Gtf3c3 Stk38l Cdk2 Timm50 Tmpo
Mad2l1bp Crat Pabpc4 Mon1b Hccs Rif1 Pygo2 Fank1 Actr1a Afg1l Scamp3 Cyp4f13 Map3k1 Cds2 Kif3c Sfn Bscl2 Mob1b Mxd4 Rnft2 Zfp60 Tmem229b Lactb2 Pdhb Stt3b
Trim3 Cdc42ep4 Commd2 Ube2m Usp1 Ccdc160 Mpnd Gpr146 Mipep Zfpm1 Rnh1 Slc5a6 Pde5a Babam2 Heatr5b Limk1 Ablim2 Cdpf1 Psmb2 Prr3 Ints10 Zfp24 Map2k7 Sec24b Tap1
Glud1 Rasgrp3 Arhgap17 Cdkn2b Ticam2 Fam110c Rhoc Zfp280b Tmem141 Gls Gtse1 Nudt2 Lhb Mif Nacc1 Sned1 Nsun6 Zfp553 Fgg Cgas Amn Il17rb Ephx3 Zfp438 Npffr2
Ppp1r3c Aspscr1 Gstm6 Brdt Fgf15 Lif Zfp157 Actr2 Lnpk Syf2 Exoc2 Nip7 Ints6 Slc16a13 Scnn1a Gamt Tnnt1 Hps6 Tmem102 Rgs2 Map3k5 Dph6 Lnx2 Gca Rabep2
Hs6st1 Cdr2l Nap1l5 Mlph BC048403 Sec14l1 Cdc23 Cct4 Ankrd9 Srrm3 Uggt1 Ngrn Actl7a Ubxn1 Azin1 Mettl21a Mael Zrsr2-ps1 Mpg Gins2 Spats1 Ly96 Ggnbp1 Polr2e Dstyk
Ccdc87 Gstz1 Znrf3 Cdc42ep5 Eif5a Nckap5l Utp3 Aplnr Adarb1 Mical2 Cep57 Irak1bp1 Arid3a Sp4 Litaf Hps1 Zfp410 Pdcd10 Arpc2 Mon2 Ltc4s Nradd Ints3 Dcun1d4 Slc4a9
Prkcb Prtg AW549877 Cnnm1 Lama5 Mobp Rad51ap1 Kcnip3 Tmed10 Canx Snapc3 Apba2 Tmem117 Pcdhga9 Cripto Krtap5-5 Msh6 Coro1a Klk9 Crispld1 Sytl2 FUT10 Ercc8 Ttc7 Rogdi
40428 Tor1a Rbbp8 Gstm7 Pank1 Clec2d Arl15 Ctnnb1 Tmem120a Zbed4 Emd Derl3 X99384 Dnaja3 Etnk2 Vstm5 Ccdc30 Plekha3 Haao Atg4b Polr1d Pabpc1 B3gnt8 Hsd17b11 Eprs1
Ints11 Rab21 Cast Tmem50b Ugdh Tmem203 Ddx49 Rnase4 Lims1 Unc50 Dhcr7 Parp12 Nop58 Gmfg Ilk Gpr107 Aifm2 Ywhah Poc5 Tmem80 Slco4a1 Cacna1h Slc39a11 Plcb1 Gjc1
BC016495 Rcl1 Nudt6 Six1 Dynlrb2 Impa2 Nlrp10 Acadsb Cdkn2c Invs Serpina3h BC051227 Zfp946 Atraid Odf2 Ube2f Bend5 Cklf Slc6a3 Sgpp1 Il10ra Fech AF529169 Smarca4 Rnf31
Rbm18 Zxdc Aph1b Rptn B4galt5 Mrpl18 Sephs2 Cdc42ep1 Adnp Six4 Ccdc14 Kcnma1 Efcab14 Xrcc5 Elfn2 Rpl10a Slc49a3 Insl3 Mrps16 Hoxc12 Abca8b Myl12b Msln Cebpg Gm5148
Dnai4 Tmub1 Faf1 Zc3h12a Dpysl2 Thop1 Ccdc40 Stx12 Rabl3 Stx1a Trpc1 Mmaa Pip5k1b Slc26a6 Ppp1cb Mrps24 Nup54 Srrm1 Psap Kcnk4 Pdzd11 Nav1 Pou5f1 Klhl25 Dctn4
AK3L1 Gtf3c5 Lbr Rcor3 Ahctf1 Eef1akmt1 Mettl17 Prps1 Dicer1 Glrx3 Bspry Ate1 Hsp90b1 Tex261 Nwd1 Cdnf Sptan1 Pkdrej Rab4a Wif1 Kif5c Cldn3 Dad1 Sptb Son
Fxn Oxgr1 Pno1 Kcnt2 BC011209 Acer2 AA407452 Wwox Higd1a Cdk18 Cdkn2d Ccnt2 Arap1 Lrp2 Cep95 Mid1ip1 Zfp583 Hspb8 Nmt2 Ccnl1 Uevld CYHR1 Adipor1 Ptdss2 Pop7
Drap1 Slc2a6 Vapb Pik3r3 Srsf6 Pdss1 Ssh1 Arpc1a Lck Leo1 Zfp385a Mettl26 Zfyve16 Tubb4b Stam Tmem161b Zfp324 Polr3gl Degs2 Mmp11 Rln1 Qars1 Cldn9 Tmie Slc12a9
Map7d1 Hltf Unc119 Suds3 Msl3l2 Depdc1b Anln Lrrc8b Rps11 Cept1 Prxl2a Smad7 Mrps31 Copb1 Gm4792 Rab5c Map4k2 Fubp1 Ppp1cc Ppfibp1 Ggta1 Gas1 Arhgef10 Ddx5 Maco1
Dnaaf6 Pgm3 Rbmxl2 Yaf2 Dlgap4 Nphp4 Sertad3 Slc19a1 Foxp2 Cyp24a1 Fbxl3 Trim26 Ctc1 Pak4 Snap47 Pakap Trap1 Map1lc3b Ppp4r3b Sack1g Rnf13 Smtnl1 Ell3 Gmcl1 Irf1
Lyrm1 Cabyr Ankrd34a AA415398 Dnai3 Cant1 Cpt1a Aldoa Igsf9 Mon1a Pars2 Arvcf Sart1 Vgll4 Nub1 Rheb Gcnt2 AU024582 Med23 Pak5 Adgrg1 Zfp516 Fmr1 Pex11b Pon1
Ralb Atosb Atp12a Cetn4 Nsg2 Slc15a1 Oga Ap5b1 Psmd8 Rab6a Kctd21 Mnmip1 Ptpn23 Cfap210 Sars2 Ppm1d Zfp668 Zfp64 Ubqln1 Zfp597 Fam234a Map2k3 Mbd3 Ctnna1 Kansl3
Deaf1 Gprc5a Taf5l Phactr4 Emb Cbx8 Orai3 Txndc17 Gtf2i Nucb2 Prr15l Dnajb13 Ap3b1 Jkamp AI467606 Larp4b Ephb3 Taf3 Spef1 Taf15 Pcid2 OTTMUSG00000006683 Zfp644 Slc16a9 Camk1d
Rnf125 Spsb3 Rnf185 Lrch1 Deup1 Fyttd1 Anks3 Ndufaf3 Mphosph8 Gxylt1 Hdac6 Ptdss1 U2surp Uspl1 Hagh Cdca4 Ipmk H4c14 Gria4 Skic8 Msh5 Fkbp3 Zfp57 Sypl1 Tuba1c
Slc43a3 Ccdc92b Arrdc1 Yars2 Erbin Cyp2s1 N4bp2 Dll1 Ldlrad3 Rrp15 Ccn2 Orai1 Brd4 Uqcrq Cdkl3 Itfg1 Arl5b Nudcd3 Habp4 Mief2 Susd4 Wbp2 Rab39a Nrros Phf8
Npas1 Srd5a3 Atox1 Rspry1 Dph3 Pcdh1 Rad52 STRA13 Ndrg1 Tmem229a Mcm4 Top3b Zfp42 Chd9 Dnajc16 Sorbs3 Mtrfr Anxa8 Ccdc117 Rnf40 Pcmtd1 Alx4 Mapk14 Ano6 Clns1a
Ddit4l Otos Sfxn4 Gphn Pih1d2 Taf9 Nlrp14 Tnfrsf19 Vdac3 Cc2d1b Plppr1 Panx1 Galk2 Abcb6 BC004004 Neil2 Nherf1 Reep4 Fxyd5 Fmnl3 Cryba2 Pdlim5 Pnpla2 Sfrp2 Fbxo15
Arhgef39 Ap1g2 Kctd19 Pgrmc1 Inava Atp6v0b Bcat2 Adam23 Celsr2 Iah1 Atf3 Tmem38b E2f1 Dok5 Nrbf2 Ivd Igfbp5 Haghl BC060632 Srxn1 Prkch Gad2 Cfap52 Klhl2 Mthfd1
Castor1 She Nrarp Rasal2 Htra1 As3mt Taldo1 Zfp689 Lyn Mme Pwwp3a Gli2 Emc10 Srsf2 Rasd1 BC055111 Ppfibp2 Arl4a Cdc16 Nfx1 Igfals Hs2st1 BC046331 Cstdc1 Epm2aip1
Foxj3 Polr2i Tex22 Mpv17l Selenoh Usp8 Gfus Lin9 Angptl2 Oplah Dimt1 Rgs9bp Socs1 Slc20a1 Racgap1 Trappc9 Fetub Gpr12 Med21 Ttc13 Kcnc4 Mlh1 AA881470 Cuedc1 Syndig1l
Notch1 Snx14 Syt1 Kcnj8 D17H6S56E-5 Abhd1 Nup107 Agps Ptpn20 Pros1 St13 Crcp H2ac22 Ankrd11 6030443O07RIK Krt222 Ing3 Hhex Ifnar1 Arih1 Shld2 Kcnc2 Arhgap45 Raly Prkrip1
Tmem151a Inpp5j Baiap2l1 Actr3 Tff2 Mtmr14 Hsf1 Zfp592 C2cd4c Rpl35 Itm2b Eef1d Ubp1 Nt5dc1 Ccdc3 Clock Rpl22 Spa17 Tmem40 Ccna2 Tbx15 Xpnpep1 Hmgxb4 Cxxc5 Ift22
Zfp386 Guf1 Rps6ka1 Snx17 Dnajb6 Fbxl14 Afap1l1 Zfp646 Tbc1d10a Me2 40423 Dennd1a Ubtd1 Amt Nxf1 Ccnc ORF61 Eno1 Psme3ip1 Dpm1 Nefl Cdc20 Camkmt Scyl3 Cenpk
Golga1 Arpc4 Pabpc6 Snrpa Cpt1b Tmem106a Tial1 Hnrnpll Ctsd Uvssa Clta Rps12 Nr1d2 Castor2 Gga1 Hook3 Mrto4 BC032265 A4galt Ppp1r14d BC013481 Nqo2 Slmap Mapkapk5 Rpl36al
Gaa Trpm4 Prpf6 Tmem256 Tmem119 Polr1f Pdk3 Atp6v0a1 AK122525 Tpmt Aasdhppt Ivns1abp Sntb2 Gpbp1 Ccsap Gatad2a Sppl3 Prorsd1 Kctd9 Gfra3 Llgl1 Capn5 Fignl1 Sstr2 Polr2h
Laptm5 Iws1 Gfra4 Dnttip2 Tdrd3 6820408C15Rik Rps16 Bcl9l Lclat1 Sgsm3 Tmem50a Arhgef19 Uqcrh Fbxo6 Zmynd19 Riox2 Endod1 Hspa1l Ube2d2a Trim41 Bambi Coq10b Cope Anapc10 Rbm4
Rbm24 Niban2 Abcf2 Spef2 Leprot Slco4c1 Kcnj4 Ccnf Schip1 Cmklr2 Maml1 Zdhhc2 Zfp866 Hira Acy1 Btg1 BC057022 Usp22 Npr2 Mafg Dnajc5 Rbpjl Slc30a10 Lrrc61 Rwdd1
Bcam Asrgl1 Rfx7 Sgtb Klf8 Sowahb Pttg1 Thyn1 Tex2 Slc18a1

Gene list: CHiP TCFCP2L1-18555785
Study: PMID:18555785
